Organism: Homo sapiens
Source: miEAA, miRWalk Pathways mature

microRNAs (181):
hsa-miR-335-5p, hsa-miR-20a-5p, hsa-miR-376a-3p, hsa-miR-28-5p, hsa-miR-182-5p, hsa-miR-608, hsa-miR-151a-3p, hsa-miR-148a-3p, hsa-miR-302c-3p, hsa-miR-339-5p, hsa-miR-361-5p, hsa-miR-191-5p, hsa-miR-96-5p, hsa-miR-10b-5p, hsa-miR-193b-3p, hsa-miR-326, hsa-miR-518b, hsa-miR-877-3p, hsa-miR-25-3p, hsa-miR-769-3p, hsa-miR-423-3p, hsa-miR-185-5p, hsa-miR-155-5p, hsa-miR-302a-3p, hsa-miR-224-5p,
hsa-miR-32-5p, hsa-miR-519d-3p, hsa-miR-22-3p, hsa-miR-10a-5p, hsa-miR-132-3p, hsa-miR-106b-3p, hsa-miR-330-3p, hsa-mir-31, hsa-miR-378a-5p, hsa-miR-484, hsa-miR-23a-3p, hsa-miR-941, hsa-miR-210-3p, hsa-miR-30a-5p, hsa-miR-320c, hsa-miR-424-5p, hsa-miR-7-5p, hsa-miR-106b-5p, hsa-miR-31-3p, hsa-miR-769-5p, hsa-miR-196b-5p, hsa-miR-320b, hsa-miR-146b-5p, hsa-miR-149-3p, hsa-miR-29a-3p,
hsa-miR-196a-5p, hsa-miR-337-3p, hsa-miR-1229-3p, hsa-miR-935, hsa-miR-423-5p, hsa-miR-106a-5p, hsa-miR-652-3p, hsa-miR-181c-5p, hsa-miR-33b-5p, hsa-miR-215-5p, hsa-miR-744-3p, hsa-miR-181a-5p, hsa-miR-26a-5p, hsa-miR-195-5p, hsa-miR-346, hsa-miR-126-5p, hsa-miR-497-5p, hsa-miR-221-3p, hsa-miR-330-5p, hsa-miR-30e-3p, hsa-miR-331-3p, hsa-miR-148b-3p, hsa-miR-107, hsa-let-7e-5p, hsa-miR-483-3p,
hsa-miR-135a-5p, hsa-miR-138-5p, hsa-miR-103a-3p, hsa-miR-1296-5p, hsa-miR-126-3p, hsa-miR-23b-3p, hsa-miR-186-5p, hsa-miR-744-5p, hsa-miR-98-5p, hsa-miR-483-5p, hsa-miR-122-5p, hsa-miR-223-3p, hsa-miR-324-5p, hsa-miR-15b-5p, hsa-miR-92a-3p, hsa-miR-199a-5p, hsa-miR-26b-5p, hsa-miR-18a-3p, hsa-miR-766-3p, hsa-miR-421, hsa-miR-296-3p, hsa-miR-200a-3p, hsa-miR-451a, hsa-miR-93-5p, hsa-miR-197-3p,
hsa-miR-19b-3p, hsa-miR-199a-3p, hsa-miR-378a-3p, hsa-miR-708-5p, hsa-miR-150-5p, hsa-miR-29b-3p, hsa-miR-589-3p, hsa-miR-217-5p, hsa-miR-24-3p, hsa-miR-19a-3p, hsa-miR-92b-3p, hsa-miR-30e-5p, hsa-miR-17-5p, hsa-miR-184, hsa-miR-146a-5p, hsa-miR-100-5p, hsa-miR-1-3p, hsa-miR-222-3p, hsa-miR-15a-5p, hsa-miR-141-3p, hsa-miR-20b-5p, hsa-miR-137-3p, hsa-miR-433-3p, hsa-miR-1301-3p, hsa-miR-320a-3p,
hsa-miR-204-5p, hsa-miR-375-3p, hsa-miR-193a-3p, hsa-miR-216a-5p, hsa-miR-125a-5p, hsa-miR-373-3p, hsa-let-7b-5p, hsa-miR-1180-3p, hsa-miR-302d-3p, hsa-miR-143-3p, hsa-miR-124-3p, hsa-miR-140-5p, hsa-miR-9-5p, hsa-miR-584-5p, hsa-miR-21-5p, hsa-miR-145-5p, hsa-miR-30b-5p, hsa-miR-99a-5p, hsa-miR-377-3p, hsa-miR-192-5p, hsa-miR-200b-3p, hsa-let-7a-5p, hsa-miR-615-3p, hsa-miR-194-5p, hsa-let-7d-5p,
hsa-miR-16-5p, hsa-miR-218-5p, hsa-let-7g-5p, hsa-miR-27a-3p, hsa-miR-93-3p, hsa-miR-877-5p, hsa-miR-128-3p, hsa-let-7c-5p, hsa-miR-425-5p, hsa-miR-30c-5p, hsa-miR-365a-3p, hsa-miR-34a-5p, hsa-miR-181d-5p, hsa-miR-193b-5p, hsa-miR-31-5p, hsa-miR-302b-3p, hsa-miR-29c-3p, hsa-miR-129-1-3p, hsa-miR-101-3p, hsa-miR-130b-3p, hsa-miR-142-3p, hsa-miR-622, hsa-miR-429, hsa-miR-200c-3p, hsa-miR-1260b,
hsa-miR-324-3p, hsa-miR-133a-3p, hsa-miR-30d-5p, hsa-miR-149-5p, hsa-miR-27b-3p, hsa-miR-125b-5p

microRNA set: hsa04062 Chemokine signaling pathway
